Gene set: Congenital pulmonary alveolar proteinosis
Species: Homo sapiens
Database: Enrichr library Rare Diseases AutoRIF ARCHS4 Predictions
Set type: genes associated with a disease
Resource: https://amp.pharm.mssm.edu/geneshot/

Genes (200):
ABCA3, AC008686.1, ADAMTS7P3, ADGRF5, AGER, ALDH2, AQP1, AQP4, ARAP3, ARHGAP44, ARHGEF10, ARHGEF17, ARHGEF26, ARID3A, ARK2C, ATG16L2, ATP11A, ATXN3, BTBD7P1, BTN3A2, C16orf89, C1orf116, C5AR2, CACNA1A, CACNA1D,
CACNA2D2, CD47, CFAP251, CFLAR, CHST12, CICP27, CLDN18, CNR2, COG8, COLEC12, CPAMD8, CPEB1, CPM, CRISPLD2, CYP2B7P, CYTH2, DENND3, DNASE1, DPPA4, DUOX1, DUOXA1, EMP2, EMX2, EPAS1, ESYT3,
FAM157A, FCN3, FEM1A, FFAR2, FKBP9P1, FLCN, FMO2, FZD5, GADL1, GBP1P1, GCM1, GDPGP1, GKN2, GMFB, GON4L, GPR35, HEPACAM, HMGN1P14, HNRNPA1P54, HTATSF1P1, IBA57, INKA2, INMT, IRAG1, IRF2BPL,
ITGA8, JCAD, KANK2, KCNJ15, KCNJ2, KCNJ3, KLLN, LAMP3, LILRA5, LPCAT1, LRRC37A, LRRC69, LTBP4, MAPKBP1, MAS1, MAST4, MAVS, MGRN1, NABP1, NAPSA, NDNF, NDUFV3, NEDD9, NEUROD2, NFIC,
NKX2-1, NOG, NOTCH4, NOVA2, NPM1P40, NTNG1, PCDHB1, PCNX2, PDZD7, PGBD4, PHLDB1, PLA2G4F, PLAG1, PLEKHA3, PLEKHG3, PLEKHH2, PLXNA3, PPARA, PPM1F, PRX, PTPRB, RAB11FIP1, RAB12, RASGRP4, RBMS2,
RGS12, RHD, RNF122, ROS1, RP11-120K18.3, RP11-206L10.2, RP11-24B13.2, RP11-329N22.2, RP11-354K4.1, RP11-358L22.2, RP11-38O23.4, RP11-44M6.3, RP11-93O17.2, RP4-569D19.5, RP5-928E24.4, RPS3AP46, RPSAP48, RRN3P3, RTKN2, SALL4, SCAND2P, SCGB3A2, SCN7A, SCRG1, SDC3,
SFI1, SFTA2, SFTA3, SFTPA1, SFTPA2, SFTPB, SFTPC, SFTPD, SHANK3, SHROOM4, SINHCAFP3, SLC12A9, SLC25A48, SLC34A2, SLC35E1, SLC35E3, SLC60A2P1, SRGAP1, STAG2, STARD9, STEAP4, SULT1A1, SYT12, TBX2, TBX4,
TCF21, TMEM100, TNRC18, TNS1, TP53I11, TPH1, TRIM13, TRIM41, TTL, USF1, USP8, VDAC1P8, VPS53, WDR90, WFDC1, WTIP, YIPF4, ZBTB8A, ZNF26, ZNF302, ZNF397, ZNF414, ZNF493, ZNF578, ZNF688
